GO term: regulation of hormone secretion
Species: Caenorhabditis elegans
Database: Gene Ontology annotations
Description: Any process that modulates the frequency, rate or extent of the regulated release of a hormone from a cell.
Identifier: GO:0046883
Parent terms: is a regulation of cell communication; is a regulation of hormone levels; is a regulation of signaling; is a regulation of secretion by cell
Regulates: regulates hormone secretion
Child terms with annotated genes: positive regulation of hormone secretion (1); negative regulation of hormone secretion (1); regulation of peptide hormone secretion (2)
Aspect: biological process
Evidence codes: IBA biological aspect of ancestor

Genes annotated directly (1):
- sbt-1 (Neuroendocrine protein 7B2): involved in, IBA

Further genes annotated to more specific terms (2):
asna-1, pag-3
